Set: GOBP_NUCLEAR_MEMBRANE_REASSEMBLY
Species: Mus musculus
Database: MSigDB 2026.2.Mm, GO biological process
Description: nuclear membrane reassembly
Exact source: GO:0031468

Members (20):
Vps4a, Ankle2, Chmp1b, Chmp1a, Chmp2b, Vps4b, Lemd3, Brox, Chmp2a, Chmp4c, Reep4, Chmp5, Chmp4b, Lemd2, Reep3, Banf1, Chmp7, Spast, Chmp6, Chmp3
